Organism: Mus musculus
Source: MSigDB 2026.2.Mm, Mammalian Phenotype Ontology

Members (39):
Fkbp1b, Des, Lmna, Ckm, Epo, Cox7a1, Vdr, Klk1, Cyp2j5, Mir503hg, Cpxm2, Pla2g4a, Stk39, Ncor1, Thbs4, Agtr2, Scube3, Gata5, Ldb3, Cav1, Pnpla2, Atp6ap2, Mlip, Terc, Nedd4l,
Timp4, Nkx2-5, Mylk3, Itgb3, Csrp3, Hdnr, Atcayos, Ecsit, Lrig3, Fitm1, Smtn, Tlr2, Ndufs6, Ttn

Set: MP_ABNORMAL_HEART_LEFT_VENTRICLE_WEIGHT
anomaly in the average weight of the left ventricle compared to the control
Exact source: MP:0020204
